GO term: mRNA 5'-UTR binding
Species: Xenopus tropicalis
Database: Gene Ontology annotations
Description: Binding to an mRNA molecule at its 5' untranslated region.
Identifier: GO:0048027
Synonyms: mRNA 5' UTR binding
Parent terms: is a mRNA binding
Aspect: molecular function
Evidence codes: IBA biological aspect of ancestor; ISS sequence or structural similarity

Genes annotated directly (3):
- syncrip (synaptotagmin binding cytoplasmic RNA interacting protein): enables, IBA
- fmr1 (fragile X messenger ribonucleoprotein 1): enables, ISS
- ilf3 (interleukin enhancer binding factor 3): enables, ISS
